Organism: Homo sapiens
Source: ChEA3 tissue library, prostate
Content: genes co-expressed with the factor in samples of this tissue

Co-expressed genes (300):
ZNF626, RAB3IP, TRIM33, ZNF292, KCND3, MTMR10, MYO9A, VPS36, INO80D, ZNF594, PARP8, MACF1, GNAQ, RBM26, LRCH1, ZNF555, APOL6, DIS3, IRAK1BP1, SPEN, OSBPL9, GNE, SMG1, CDC50B, PRKCH,
ABI2, CLK4, NOTCH2NLA, PIBF1, SOS1, TAB3, ITPRIPL2, CLEC2D, NFIB, MPPED2, BAZ2B, PM20D2, FOXO1, PTCHD1, ZKSCAN8, PXMP4, SECISBP2, FBXL20, ASH1L, ZNF704, USP53, ZNF224, PIK3C3, CREBRF, SMAD4,
ANKRD12, LHFPL5, UTY, TRIM13, TFCP2, RORA, SLF2, CEP95, KCNC4, FBXO32, ASPA, RESF1, NHLRC2, ZNF585A, TCP11L2, GSAP, RP11-453N18.1, POU5F2, GOLGA2P5, CTD-2554C21.2, GPALPP1, DMTF1, ZNF439, PXYLP1, TAB2,
CARD8, EPC1, KMT2A, MYSM1, RP11-226E21.4, CHP2, TIAM2, CRYBG1, CEP68, IKZF2, ZNF233, STON1, PAPOLG, PLA2R1, NIPBL, MDM4, PHF11, SDR42E1, TET2, TUT7, THADA, TMEM106A, PARVA, TMEM220, RC3H1,
FMN1, AKAP13, DDI2, MEF2A, EFCAB13, SYT15, LPAR6, AKAP19, DET1, CHD9, LYST, AFDN, EPB41L4A, AGO3, KDM7A, SPATA6L, SRRM1, TBC1D15, RNF152, LRP2BP, GSTO2, ADAM28, TMEM178B, MAML2, BTRC,
SYNJ2, FARP1, ZNF117, GPR18, ARIH1, CD302, RP11-568K15.1, SYT17, KATNAL2, ESRRG, EFCAB6, CCSER1, ZNF662, PLEKHA5, ZNF655, SHPRH, BRAF, RP11-274B21.1, ABCA5, TSHZ2, INTS6, CFLAR, POU6F1, RNPC3, TTC34,
CPLANE1, DELEC1, MED13L, RP11-504P24.3, PRKY, NBPF19, CEP350, FNTA, NPAP1, ARL17B, XAF1, N4BP2L1, ZNF493, CA5B, PBX3, PAPPA, RP11-437B10.1, N4BP2L2, GSTM2, CARINH, AFTPH, ADH4, SMARCA2, PBX1, CFAP44,
GPATCH2L, EFHC1, IGFL4, PLCB1, EMP2, RSPH3, ATXN7, MBD5, GPM6B, RGPD6, POGZ, HOOK3, DPY19L3, FRMD4A, KLF3, VPS13D, SLMAP, ATF7IP2, REL, USP34, AMPD3, PLAGL1, TBCK, LUC7L, ATF7IP,
SP100, PFN1P2, SLC60A1, CHD2, BCL2, AP3B2, APOL4, SLFN12L, PRDM2, NOTCH2, AC024560.3, PDE4B, CLMN, EIF2AK2, DDX17, HACD4, FAM47E, FMO5, CYLD, KANK1, PNISR, TIGD1, AHI1, KLF8, HECA,
SMG1P1, CPEB2, LRRC4, PRDM5, GRK3, RNASEL, KIAA0825, ARID1B, LPP, NSD3, TCF4, AC092881.1, MCM9, AHNAK, OMG, RFFL, ZNF321P, GCC2, CTD-2245F17.3, CRLF3, BRWD3, ZBTB20, ZNF135, FRA10AC1, SYTL4,
SORBS2, MTUS1, ELF2, NPIPB4, ZNF677, ZNF660, ZNF333, ARID5B, ZFC3H1, RRN3P1, RERE, AC000367.1, ALPK1, TBC1D12, LRRC37A3, CCNJ, TAS2R30, ZNF506, PHF3, SH3YL1, BACH1, MAPK10, CHN2, TNFSF10, NSUN7,
NBPF9, ANKRD36, ABCA9, RP11-454F8.2, DOCK9, ATL1, TPM4, PARD3B, HP1BP3, RUFY3, MLLT10, ARHGAP15, EPS8, PDE6A, CDKL5, RSRP1, SATB1, USF3, DPY19L2P1, ALDH7A1, RNF115, ZNF577, SZT2, OFD1, MACROD2

Transcription factor: ZFP3 (ZFP3 zinc finger protein)
